Relations of Homo sapiens ZZEF1 in curated interaction databases, through Pathway Commons

ZZEF1 interacts with ABHD10 (BioGRID) [PMID 33961781]; ACSBG2 (IntAct/BioGRID) [PMID 28514442, 33961781]; AGR2 (BioGRID) [PMID 30575818]; ANGPT2 (IntAct/BioGRID) [PMID 28514442, 33961781]; AURKA (BioGRID) [PMID 32989298]; AURKB (BioGRID) [PMID 31586073]; BAGE2 (BioGRID) [PMID 33961781]; BRD1 (BioGRID) [PMID 31753913, 33961781]; C9orf163 (BioGRID) [PMID 33961781]; CAVIN1 (IntAct/BioGRID) [PMID 28514442, 33961781]; CCDC9 (BioGRID) [PMID 35831314]; CCNG1 (IntAct/BioGRID) [PMID 26186194, 28514442, 33961781]; CDK5RAP1 (IntAct/BioGRID) [PMID 28514442]; CGGBP1 (BioGRID) [PMID 33961781]; CHRDL1 (IntAct/BioGRID) [PMID 28514442, 33961781]; CHST5 (BioGRID) [PMID 33961781]; CIT (BioGRID) [PMID 31586073]; CLEC3A (IntAct/BioGRID) [PMID 28514442, 33961781]; CNR2 (IntAct/BioGRID) [PMID 31616248]; COPS7B (IntAct/BioGRID) [PMID 28514442, 33961781]; CPA6 (IntAct/BioGRID) [PMID 28514442, 33961781]; CUL3 (BioGRID) [PMID 35563538]; DCAF12 (IntAct/BioGRID) [PMID 28514442]; DEFB107A (BioGRID) [PMID 33961781]; DEFB107B (BioGRID) [PMID 33961781].
ZZEF1 interacts with DEFB125 (BioGRID) [PMID 33961781]; DHRS4L2 (BioGRID) [PMID 26186194]; DKK2 (BioGRID) [PMID 33961781]; DLK1 (IntAct/BioGRID) [PMID 26186194, 28514442]; EBI3 (BioGRID) [PMID 33961781]; EGFL6 (IntAct/BioGRID) [PMID 28514442, 33961781]; EMILIN3 (BioGRID) [PMID 33961781]; EPS15L1 (BioGRID) [PMID 22863883]; FAM81A (BioGRID) [PMID 33961781]; FEZF1 (BioGRID) [PMID 33961781]; FGFRL1 (IntAct/BioGRID) [PMID 28514442]; FOSL2 (IntAct/BioGRID) [PMID 26186194, 28514442, 33961781]; FST (BioGRID) [PMID 33961781]; GABBR1 (BioGRID) [PMID 33961781]; GADD45GIP1 (BioGRID) [PMID 33961781]; GAN (BioGRID) [PMID 26460568]; GAS2L1 (BioGRID) [PMID 26186194, 33961781]; GAST (IntAct/BioGRID) [PMID 28514442, 33961781]; GCG (BioGRID) [PMID 33961781]; GLIPR1L2 (IntAct/BioGRID) [PMID 26186194, 28514442, 33961781]; GMNN (IntAct/BioGRID) [PMID 28514442]; GPR156 (IntAct/BioGRID) [PMID 28514442]; GREM2 (BioGRID) [PMID 33961781]; HASPIN (BioGRID) [PMID 33961781]; HECTD3 (BioGRID) [PMID 22863883].
ZZEF1 interacts with HGF (BioGRID) [PMID 33961781]; HLA-DPB1 (BioGRID) [PMID 33961781]; HNF1A (BIND) [PMID 14988562]; HSPB3 (IntAct/BioGRID/HPRD) [PMID 16169070]; ICAM4 (BioGRID) [PMID 33961781]; IGF2 (BioGRID) [PMID 33961781]; IL25 (BioGRID) [PMID 33961781]; IMMP2L (IntAct/BioGRID) [PMID 31617661]; LAD1 (BioGRID) [PMID 33961781]; LMNB1 (BioGRID) [PMID 22863883]; LRRC17 (BioGRID) [PMID 33961781]; LYZL1 (IntAct/BioGRID) [PMID 28514442, 33961781]; LYZL2 (IntAct/BioGRID) [PMID 28514442, 33961781]; MAD1L1 (BioGRID) [PMID 22863883]; MFN2 (BioGRID) [PMID 32877691]; MRM1 (IntAct/BioGRID) [PMID 26186194, 28514442, 33961781]; MRM2 (BioGRID) [PMID 33961781]; MRPL10 (IntAct/BioGRID) [PMID 28514442, 33961781]; MRPL27 (BioGRID) [PMID 33961781]; MRPL30 (BioGRID) [PMID 33961781]; MRPS24 (IntAct/BioGRID) [PMID 28514442, 33961781]; MRPS26 (BioGRID) [PMID 32877691, 33961781]; MRPS34 (IntAct/BioGRID) [PMID 28514442, 33961781]; MRPS7 (BioGRID) [PMID 33961781]; MRPS9 (BioGRID) [PMID 33961781].
ZZEF1 interacts with MTRES1 (BioGRID) [PMID 32877691]; MYC (IntAct) [PMID 21150319]; MYCBP (BioGRID) [PMID 22863883]; NCAPH (BioGRID) [PMID 22863883]; NKAP (IntAct/BioGRID) [PMID 28514442]; ODAD4 (IntAct/BioGRID) [PMID 28514442, 33961781]; OVOL2 (BioGRID) [PMID 33961781]; PARD6B (IntAct/BioGRID) [PMID 26186194, 28514442, 33961781]; PATE1 (BioGRID) [PMID 33961781]; PDE4DIP (BioGRID) [PMID 33961781]; PDGFRB (IntAct/BioGRID) [PMID 26496610]; PHYHIP (IntAct/BioGRID/HPRD) [PMID 16169070]; PLA2G2D (BioGRID) [PMID 33961781]; PLEKHA4 (BioGRID) [PMID 31091453]; POGLUT1 (IntAct/BioGRID) [PMID 26186194, 28514442]; PRC1 (BioGRID) [PMID 31586073]; PRKN (BioGRID) [PMID 35256949]; PRR27 (BioGRID) [PMID 33961781]; PRSS33 (IntAct/BioGRID) [PMID 28514442]; PTPN4 (IntAct/BioGRID/HPRD) [PMID 16169070]; RAPSN (BioGRID) [PMID 33961781]; RBFA (IntAct/BioGRID) [PMID 28514442, 33961781]; RNF123 (BioGRID) [PMID 29676528]; RPL3 (BioGRID) [PMID 33961781]; RPS4X (IntAct/BioGRID) [PMID 26186194, 28514442, 33961781].
ZZEF1 interacts with RPS4Y1 (BioGRID) [PMID 33961781]; RSPO1 (IntAct/BioGRID) [PMID 26186194, 28514442]; S100A4 (BioGRID) [PMID 22863883]; SCCPDH (IntAct/BioGRID) [PMID 26186194, 28514442]; SEMA3C (BioGRID) [PMID 33961781]; SERPINA5 (IntAct/BioGRID) [PMID 28514442, 33961781]; SKIL (IntAct/BioGRID/HPRD) [PMID 15231748]; SPINK14 (BioGRID) [PMID 33961781]; SULF2 (BioGRID) [PMID 33961781]; TCOF1 (BioGRID) [PMID 35831314]; TEFM (BioGRID) [PMID 33961781]; TGOLN2 (BioGRID) [PMID 35696571]; TGS1 (IntAct/BioGRID) [PMID 26496610]; THOC1 (IntAct/BioGRID) [PMID 26496610]; TIMP3 (BioGRID) [PMID 33961781]; TMEM41B (BioGRID) [PMID 30352685]; TOP3B (BioGRID) [PMID 29395067, 33961781, 35748872]; TRIM67 (BioGRID) [PMID 36215168]; TRMT10C (IntAct/BioGRID) [PMID 26186194, 28514442, 33961781]; VIRMA (BioGRID) [PMID 29507755]; WFDC10A (IntAct/BioGRID) [PMID 28514442, 33961781]; WNT2 (BioGRID) [PMID 33961781]; WNT9B (IntAct/BioGRID) [PMID 26186194, 28514442, 33961781]; XRCC5 (IntAct/BioGRID) [PMID 26496610]; YJU2B (IntAct/BioGRID) [PMID 26186194, 28514442, 33961781].
ZZEF1 interacts with ZBBX (IntAct/BioGRID) [PMID 28514442, 33961781]; ZRANB1 (BioGRID) [PMID 33853758].